Organism: Homo sapiens
Source: Enrichr library DisGeNET
Set type: genes associated with a disease
Resource: https://www.disgenet.org

Genes (20):
- LMNA (lamin A/C)
- GRIA1 (glutamate ionotropic receptor AMPA type subunit 1)
- TMEM43 (transmembrane protein 43)
- BAZ2B (bromodomain adjacent to zinc finger domain 2B)
- DEGS2 (delta 4-desaturase, sphingolipid 2)
- CHRNB4 (cholinergic receptor nicotinic beta 4 subunit)
- ATF1 (activating transcription factor 1)
- ARL5B (ARF like GTPase 5B)
- PARP4 (poly(ADP-ribose) polymerase family member 4)
- MYBPC3 (myosin binding protein C3)
- MAML2 (mastermind like transcriptional coactivator 2)
- DSP (desmoplakin)
- PLCE1 (phospholipase C epsilon 1)
- ESR1 (estrogen receptor 1)
- ACYP2 (acylphosphatase 2)
- KCTD1 (potassium channel tetramerization domain containing 1)
- ZNF385B (zinc finger protein 385B)
- TNNT2 (troponin T2, cardiac type)
- MARCHF10
- AP1G2 (adaptor related protein complex 1 subunit gamma 2)

Gene set: Sudden Cardiac Arrest
